Set: CHRNA2
Species: Homo sapiens
Database: Harmonizome dataset Pathway Commons Protein-Protein Interactions
Description: cholinergic receptor, nicotinic, alpha 2 (neuronal). Nicotinic acetylcholine receptors (nAChRs) are ligand-gated ion channels formed by a pentameric arrangement of alpha and beta subunits to create distinct muscle and neuronal receptors. Neuronal receptors are found throughout the peripheral and central nervous system where they are involved in fast synaptic transmission. This gene encodes an alpha subunit that is widely expressed in the brain. The proposed structure for nAChR subunits is a conserved N-terminal extracellular domain followed by three conserved transmembrane domains, a variable cytoplasmic loop, a fourth conserved transmembrane domain, and a short C-terminal extracellular region. Mutations in this gene cause autosomal dominant nocturnal frontal lobe epilepsy type 4. Single nucleotide polymorphisms (SNPs) in this gene have been associated with nicotine dependence. [provided by RefSeq, Nov 2009] (NCBI Entrez Gene Database, 1135)
Link: http://www.ncbi.nlm.nih.gov/gene/1135
Set type: interacting protein
Association: protein-protein associations from low-throughput or high-throughput protein-protein interaction data
Measurement: association by data aggregation

Genes (2):
- CHRNB2 (cholinergic receptor nicotinic beta 2 subunit)
- CHRNB4 (cholinergic receptor nicotinic beta 4 subunit)
